autosomal recessive spinocerebellar ataxia 24
Rattus norvegicus, Rat Genome Database disease ontology annotations

An autosomal recessive cerebellar ataxia that has material basis in homozygous or compound heterozygous mutation in the UBA5 gene on chromosome 3q22.1.

Identifier: DOID:0111615
Synonyms: SCAR24
Parent terms: is a autosomal recessive cerebellar ataxia
Evidence codes: ISO sequence orthology

Genes annotated directly (1):
- Uba5 (ubiquitin-like modifier activating enzyme 5): ISO from OMIM
